# PMC3573143 F2

Organism: Homo sapiens
Source: Enrichr library PFOCR Pathways 2023
Set type: genes read from a pathway figure of a published paper
Resource: https://pfocr.wikipathways.org/

Genes (9):
- ATG12 (autophagy related 12)
- RHEB (Ras homolog, mTORC1 binding)
- TSC2 (TSC complex subunit 2)
- BNIP3 (BCL2 interacting protein 3)
- MTOR (mechanistic target of rapamycin kinase)
- TSC1 (TSC complex subunit 1)
- ATF4 (activating transcription factor 4)
- PDK1 (pyruvate dehydrogenase kinase 1)
- PTEN (phosphatase and tensin homolog)

Study: PMC3573143
